Organism: Homo sapiens
Source: ChEA3, literature ChIP-seq library
Content: genes bound by the factor in one published ChIP-seq study

Putative targets (2393):
FYN, ARL6IP6, TBL1X, FGD6, BAGE, ID1, RASGRP4, EMID1, AJAP1, GPR141, HACD1, ERMAP, PLEKHA2, NEURL2, ARIH1, DNAJA2, SLC28A2, ERI3, GALNT6, MAP3K9, ABHD2, ERC2, SLC44A1, ALK, AFF3,
RNF19B, DGCR6, SPATA9, DESI1, FSCN1, FGGY, ZFTRAF1, PREX1, SAA4, CEACAM18, WEE1, UXS1, SLC29A1, GALNT9, IFT81, YWHAZ, NEUROD2, SACK1F, LIF, HYI, ATP6V0A1, NUDT9, DOCK10, FOXL2, TTPAL,
SNN, ARHGAP17, CHD6, FRG1BP, PDE8A, SLC2A8, ZNF141, ULK3, QPRT, HOXB2, TNFSF9, SLC48A1, BSDC1, ATXN2L, AMZ2P1, SSNA1, SLC26A3, GNAQ, WDR81, MIR371A, UBC, CDC5L, WNT11, SLC6A9, OR2S2,
RAB33A, GGTLC2, IMPA2, RERE, TMEM131, TREM1, CLASP2, EREG, STARD13, ERRFI1, LRIG2, JPH4, HIVEP3, TNRC6C, ATP8A1, CTDSPL, MBOAT1, ARID3A, CD248, DUSP5P1, PXYLP1, TSPAN18, OSBPL9, SLC39A6, TFRC,
MYO1C, NSUN4, RBM19, PPM1H, GPR135, PLD3, NEMF, STX1B, ACSBG1, CEP131, PDIA5, IMMP2L, MYD88, BCL2A1, PRPSAP2, POLA2, DUSP23, DYNLRB2, LMO2, BCL11A, TENT5B, ZNF605, CHURC1, RAB6B, SDK2,
DDIT4, SIAH2, FHL2, ADGRG5, PCNX1, TSPAN5, RPL29, SPTAN1, KRT9, EVPL, CCT6B, CLUL1, IQSEC3, RBPMS, BLOC1S4, CUEDC1, PTPN14, TMEM123, TRPS1, TTC39B, NABP1, ITGAM, GPR37L1, APOBEC2, ATG10,
FBLN7, VOPP1, HSPA9, REXO6P, SIRT2, ZNF74, UBASH3B, VPS13B, MINPP1, CHIT1, CNTNAP2, RAB27B, PLG, NFATC2, CAPZB, HBD, KLF10, MRPL1, ALKBH1, ZNF148, ZMIZ1, SSC5D, OXR1, WDR13, MTREX,
RXRG, AHR, SLC16A10, BAHCC1, ABCC3, RAB37, ITGA9, TSGA10, LBH, ARHGEF28, MSH3, NFE2L3, CDH1, RC3H1, SPI1, SUGT1P1, COL24A1, CLIC4, ARID3B, RASSF10, NMUR1, TRANK1, AP2B1, MECOM, PDLIM1,
FOXP1, CLYBL, ANXA3, DNAJB12, ZNF414, IARS1, POC1A, CCL25, TMEM236, SLC24A2, AKR1C6P, DNAJC1, MAPKAPK2, SIRT3, PDE4DIP, ANKRD6, H1-0, FRAS1, MAPKBP1, CAPN1, DPYSL2, ARHGEF6, ZNF419, ZNF474, SEL1L,
NUDT5, MIR200C, CKLF, THOC1, CAV2, MAD1L1, PLEKHG3, PDCD1, GOLIM4, HIGD1C, ZKSCAN7, RGS18, AFG1L, ETFA, F2R, IL12B, SYT2, TRARG1, DACT2, CD180, RNF144A, ARHGAP18, PGBD2, ARB2A, ARL15,
DEFB115, AFG3L2, KCND1, BRCC3, GAS2L1, UGCG, RGS6, TXNRD2, CYLD, PRDM11, ACSL5, CEP43, SH3TC1, CNTRL, EEIG2, GMDS, ZFP36, FBRSL1, CLCN3, AKNA, ANKRD33, NR3C2, ZNF829, TIMM10, PIGL,
PREX2, DNAJB8, SH3PXD2A, ID2, ADARB2, RAD54L2, KCTD16, ASCC2, SPATA16, TMEM41A, SLC4A1AP, ABCB10, COG2, DDX41, PGM2, TANC2, PRUNE1, WIPF2, TESMIN, SPECC1L, TLK1, RYK, TTLL12, PYY, NFIX,
SELE, NOTCH2, AGPAT5, RGS1, WDR1, ABCF3, SNORD56B, PPARGC1B, MTMR12, HGSNAT, NUP62CL, RPS6KA1, IL9R, STAC2, FBXL12, ANKRD9, MBP, TMEM120B, POLR1D, JAM3, TMEM68, ARHGAP26, IL1R2, DCAKD, PHB2,
WDR75, COX5A, TNIK, GPR39, CADM3, CX3CR1, FAM81A, RARRES1, SRCAP, CHAMP1, MTSS1, BTN3A2, N4BP1, XPO4, KLF11, ZNF526, HHAT, LRRC8B, TMEM107, EGFR, TBC1D10A, BTNL8, ACSS2, EXOC6B, ERICH6,
MOB1A, NEDD9, RIN3, CYP51A1, GBP4, RNF187, CALN1, PTGS1, HPSE, OLFML3, ADRB1, FAM174A, PAQR5, KIAA0232, UBAP2, SH2D3C, GALNT15, ZNF521, SRP14, GP1BA, RHAG, SLC8A3, FADS2, THBS1, HEXIM2,
ATP6V1C1, PLTP, LPIN2, EBF4, TCHHL1, DOCK9, TVP23A, EPB41, RNF13, ADGRD2, ATL2, CPQ, GLUL, MARK3, ANKFY1, SNORD15B, CD8A, EGR1, DEPTOR, DYRK3, ARHGEF37, PIP5K1P1, VILL, RUNX3, PSMC6,
PIPOX, PMVK, HINT1, PRSS12, SOCS3, CCR9, UPP2, EFR3B, HIPK2, OR8G2P, PHACTR2, HPSE2, TLE4, CD4, USP4, CIPC, SLC45A4, MVK, LHX2, FNDC1, KCNA3, MIR548D1, EXOC6, ANKEF1, RPP25,
ZNF81, ARNT, LAPTM5, STAM, DNAJC9, PLD6, ICA1, SUPT4H1, SLC6A12, ITM2A, SYK, RAB4A, CIT, MUC13, ETV7, SNORA38B, MBL2, TMCC1, GNPTAB, EPS15L1, SCARF2, SSTR1, HOOK2, CAPZA3, RILPL1,
TAB2, BCL2, PLCB1, FNBP1L, RYR3, SLC38A10, DKK1, KMT2E-AS1, NDUFV1, FREM1, AGMO, GAN, FAM135A, TSNAX-DISC1, SEMA4B, CRYM, RNF24, DSTYK, TONSL, ZBTB20, TARBP1, TBXAS1, UCK2, HES5, MOGAT1,
HNF1A, SMS, BRSK1, MACROD2, NEUROG1, TTLL10, IFNW1, GSN, SGK1, ZNF692, SAMD12, TMEM106A, MCHR1, SRP68, DEGS1, RIPOR1, RMDN3, SASH3, SP4, ANTXR2, HEMGN, SLC39A13, IL6ST, ACSM4, ZSCAN5A,
FOXN2, AVEN, NEUROG2, VAV3, LRRFIP2, SELENOP, AGAP1, MACF1, HIF1A, CYB5B, RBFOX1, ADCK1, ANAPC2, TAGAP, LACRT, DNAI2, CACYBP, RSU1, RAPGEFL1, TNS1, MDGA1, IL13, KIFAP3, INO80C, IL2,
UBE2O, STXBP2, IFNAR1, SLMAP, GADD45G, ATXN1, SLC26A5, PIK3R6, TRIM58, GAPVD1, IKZF1, GPR137, TNR, RNF130, PRKG1, PWP2, MYMK, THOC2, RBM20, MANEA, ATP11A, SERPINB9, CTDP1, GPR155, LTF,
LIX1L, CAP1, SELENOS, DYNLT5, EED, CACNA1D, CADM2, PADI4, CEP135, SLC36A1, OR52A1, MAVS, DPY19L1, CD83, MTHFR, GATA6, PAK4, CELF1, WAS, SHARPIN, P4HA2, PCGF5, CD34, CRYBA4, LSM7,
P2RX6, SKI, LSG1, MPL, PHACTR4, TNS3, PPP1R12A, PDE9A, MOV10L1, SLC30A6, GRIN3A, ASAH1, MRPL44, ADGRG1, HARBI1, ICAM4, FAM171A1, TOP1, FAM111B, PROS1, SIRT5, MIR132, VAMP4, HELQ, TTTY3B,
LRRC17, RFX2, NAIF1, OSGEPL1, CLCN4, C1QTNF9, STXBP5, SLC16A1, USP50, CKAP5, TMEM9B, HSP90AB1, SGIP1, COX16, UBR5, RNASE7, INPP5F, FMN1, HYOU1, EIF3B, OR2W3, CPB1, CMAHP, LINC00174, LDLRAD3,
MIR142, ARFGEF1, ROBO4, PRNT, ALDH2, PGLYRP4, CYP3A43, ARMC9, ZCCHC8, ARF4, TMEM60, IRX4, AGPAT3, CDCP2, LRRC37A, H2AC15, TNPO1, FGF23, CCDC88B, MICAL3, PRMT1, SH3TC2, PPP1R21, NME6, PRF1,
ZSWIM7, MST1P2, RHOBTB3, NUP35, SEMA5B, ELMO1, OPN1LW, HELT, CHD1, CSPG4, CD63, IL2RB, TRAFD1, TMEM132B, DUSP10, CASP10, LRRC8D, SLC7A5, FAM30A, UCMA, SMYD3, KCNN3, IGF1R, DENND4A, TEC,
KRT1, ACSF3, FAM89A, NOX5, ZFYVE28, BBC3, SP8, FAT3, CHST5, ST3GAL5, TNFSF10, ZNF219, GAD1, TVP23B, SPRY1, PNPLA6, GRM4, PES1, TP53TG1, LEPR, SNORA28, ARHGEF11, NCOA4, UNC119B, SH3RF1,
SDF2L1, ANKRD1, GTF3C6, KCNE3, ARV1, BCAS3, TINAGL1, IFIT2, RALGAPB, OSCP1, DHRSX, LCMT1, CEP63, TUBGCP3, USPL1, SRCIN1, CDK9, DNAJC6, RAB14, AQP7P1, CMPK2, MGST2, MAN1A1, PALLD, HNMT,
CAMTA1, GFOD1, MED15, FOSL2, CDK15, OXER1, ZP4, FCGR2A, ID3, RSBN1L, ZZEF1, CKAP2L, SH3BGRL2, FBXL14, CD300A, LEPROTL1, DHRS2, RNASET2, C1S, EXOC7, UPB1, UNC5A, DPM3, RPH3AL, ENDOD1,
ZNF396, SWAP70, PLXDC2, IL15RA, GALNT10, PRKCB, HOXB3, SLC24A3, ATP5PO, SRP72, GPRIN2, TENT5C, INHA, GPX1, F11R, MIR192, DUSP7, ACOT11, CBX8, RNF216, CDC14A, MED10, EPS15, KALRN, KLF3,
CDY1, HECW2, DTNB, MPPED1, DCAF7, ELF3, IL17RA, MIR519A2, KLHL28, PTK7, TRA2B, PCK2, IFNGR1, SHISA7, MICAL2, BHLHE40, ASH2L, SLC4A1, LIMK2, PPA2, NUP188, SCGB1A1, PTPRF, SEC22B, ELAVL1,
CDCA3, ZSWIM6, SLC11A2, QSOX2, GRHL1, PTGS2, LIPA, SLC6A19, FECH, AP2A2, NUP58, KCNH2, PHF2, SMARCD2, IRF2, UBE2D3, SPTB, OR4C46, PARD3, ENO3, PTTG1, FOXN3, TTC32, MIR223, ROR2,
PTPRE, PRDX5, VWA5A, H4C4, CLEC16A, ACSS1, SCFD2, BTNL3, IFNB1, TRIP4, KLHL24, TRPM1, CCDC57, C2CD5, SF3B5, MRPS27, ATP8A2, MTHFD2, LGALSL, MED9, DCTN6, COL9A1, MROH5, ST3GAL4, RALGDS,
STK10, NPY4R, ADRB3, RFC2, LGALS3BP, PAPPA, CISH, TIE1, CBFA2T3, ARHGAP19, PIK3R5, POU6F2, PSMG4, CD302, RREB1, ENTHD1, CCT5, LRCH4, KIAA1217, WNT4, MANBAL, PPP1R14C, ZBTB17, CXADRP2, ZNF335,
CKB, EPOR, TIFAB, ATP1B4, EYA4, RCOR1, ENG, TSPAN14, MAPK13, SYF2, DKK3, GRK5, MYO1A, CLDN14, RRBP1, HK1, NFYB, ASB1, IFIT1B, VCL, ANP32B, YPEL2, CACNG6, ZNF704, RNASE8,
YWHAE, ATP6V0A2, AZIN1, NDUFC2, SLC66A1, SCN9A, PRKCQ, MYOM1, CTR9, OR11L1, BICD1, RAP1A, MED13L, TUBB2B, RAB31, PIM1, PLXNC1, TRIM24, COL27A1, DAPK1, ARHGEF18, OR13D1, ST8SIA1, ST6GALNAC6, PRIM2,
CREB3L3, BCAS1, SLC32A1, NFYC, METAP1, NUP210, FOS, HSPBP1, ASIC1, DENND1A, SFXN5, NSD2, ALS2, CASK, XYLT1, ANXA4, JAK1, LINC00200, EPGN, PLEKHA6, ZNFX1, CD109, UBL7, STARD8, CHD2,
KLF9, PWP1, ESRRG, NECTIN1, TMT1A, UTRN, CCDC7, CCL23, DYNLL2, GBP5, ZNF580, S1PR1, CTNNBL1, THRA, CSF2, EGLN3, FBXL9P, ELF4, NAV2, NFATC1, PRUNE2, EEF1A1, NIPSNAP3A, TMEM233, DISC1,
CBX3, RGS13, MPHOSPH6, MFSD1, RTN2, RASSF2, TRIAP1, PIK3R1, PDZD8, TSPAN9, HS2ST1, SYNDIG1, NR3C1, TMEM145, GSE1, IRS1, GYPE, NSFL1C, PABIR3, RABGGTB, CCR3, SLC60A2, DNASE1L3, OGFOD1, AFG3L1P,
AASDHPPT, REST, RGS10, NUFIP1, ZNF254, ELAVL3, PVT1, ST6GALNAC3, RAB32, PHACTR1, ABCB5, FAM117A, CROCCP2, NRXN2, MASP1, VPS11, KLC2, ANKRD30BL, IFNGR2, GLYCAM1, LRRC43, ADCY1, E2F3, ZNF557, ELOF1,
ABCA9, CYSLTR2, SMARCAL1, RALGAPA2, H2BC8, LPCAT3, CA14, FAM53B, PPP2R1A, SPECC1, PACSIN2, HRH2, MAX, HAND1, ZNF628, ACIN1, GTF3C5, POGK, WDR74, DCTN4, NTNG2, KMT5C, TRIM48, STXBP6, FES,
CCDC60, PPP1R15A, IL1RAP, TGM1, SLC18A2, CD82, ABCC4, PLPP1, MECP2, ZNF91, WDSUB1, SLC1A5, FNTB, RAPGEF5, KIF26A, GATA5, AIG1, TSHZ2, COX7A2, UNC13D, CACNG2, TMEM131L, BFSP1, RERGL, CBR4,
FNBP1, RSAD2, FOXO3, MED12L, JAKMIP3, HSPA13, AMD1, IL16, DLX2, NPR3, GPR107, OLA1, GZMB, DHRS1, TUBB4A, SP1, PLEKHG1, CENPF, GAB1, SCARNA16, NETO2, SERP2, CEBPE, RTN4, DMAP1,
RILP, BPTF, RCL1, CCNH, COL5A1, H3C10, STOX2, INSR, VCF1, MIR30B, ZSWIM4, HDAC6, CSNK1A1, KHDRBS1, MUC6, DDOST, FGF5, CERT1, AMPD3, ANP32E, ZNRF2, TTC33, SMAD3, EFHD2, TARS2,
DRD5, RNASE3, NTN5, DDX1, SLC20A1, IDH2, DAB2, WRNIP1, ADGRG3, SCD, CAT, HSD17B6, CRTC3, LINC00626, TANC1, CCDC97, NKX2-2, PDK1, PLLP, ABCA13, EXTL1, CDKN1A, MAPRE2, FAR2, USP36,
FBXO11, TSNARE1, SLC10A4, FTH1, KLF7, ZBTB9, ZNF77, SIGLEC12, SRC, ANKRD33B, DYDC2, SLC44A2, UBASH3A, MIR146A, DRC4, PPHLN1, EXOG, MIR553, EHD1, GCNT2, VKORC1L1, KBTBD12, SLC4A8, ACTBL2, OR4D1,
JAZF1, NFASC, KCNQ4, RIN2, TMEM38A, LHFPL2, PRKAR2B, PNRC1, CACNA2D3, ZGLP1, CR2, CACNB2, FBXO48, IFIT3, KRT19, WFIKKN2, SMU1, DPYSL3, MIR200B, CRP, GOLGA4, UBE2W, PRKCA, PGC, ZCCHC14,
SND1, ST6GAL1, MTRF1L, RPN1, LDB1, AOAH, HMG20B, MITF, SLC28A3, ULK4P3, SLC14A1, HMGN2, ST18, CCNJL, SLC2A3, MLPH, PRKAB1, BACH2, TSFM, CD300LB, BCL2L13, PLSCR1, KCNQ1, RANBP2, CYB561,
FLNB, BCAR3, CALM1, CAPN2, CDRT4, OR51B2, SPTLC1, FSIP1, B3GNT8, INPP5D, MCFD2, POLM, ANKRD27, ZMAT5, PLXNA4, UBE2QL1, RPUSD2, PCID2, ANGPT1, CSF3R, GYPC, DCBLD2, DYSF, BPESC1, SPPL2B,
ITPR3, TBC1D24, SLC17A5, FGD3, CSF2RB, CYB5R4, COL23A1, BTG2, BICDL1, TGFBR1, PHTF2, ODF2L, FRY, NDUFS2, RHOH, SNORD103A, EPM2AIP1, KCNMB2, LRRC37A3, XIRP1, RAB33B, NXN, WWP2, DYNC1LI1, RNASE2,
WDR59, GSTA4, DCLK1, EDDM3A, MAML2, CHPT1, MGAT3, SNAP23, OGDHL, SMG5, CACNA2D4, DHX32, WDR70, TUT4, NAPRT, AMHR2, CTNNA1, CHRNG, ALDH7A1, ZBTB18, KLHL35, BBS9, NSMCE1, FGF6, SCNN1B,
SLC47A1, FURIN, OXSR1, FBLN2, H4C8, MBNL1, KY, SLC25A30, NDUFAF4, LBR, GRK7, FOXJ1, BSPRY, UBE2F, HES1, PGPEP1, KNL1, PCDH7, PLAAT3, EFCAB8, SIGLEC6, TAS2R41, ART4, RACGAP1, CCL18,
PCIF1, RNF213, CASS4, SNAP47, GNG7, ITGA6, KIT, ZNF516, TMEM98, E2F2, GNA12, NFIB, MAP1LC3B2, SKAP1, ATP9B, SCAMP2, PLEKHO1, FRMD3, RAPGEF6, SSH3, SLC44A3, ARHGEF3, ZDHHC19, AKAP1, FGD4,
SYNC, PRDM16, SUMO3, DOCK5, RPS6KA2, MYO3B, CHSY1, SLC14A2, PDE4D, MIPEP, RUNX1T1, ITGB1, PCAT4, PTK2, NUP98, ANGEL1, MRPL55, AACS, CD2, PCED1B, MPPE1, SH3KBP1, PTPN6, CIC, TMEM51,
VENTX, GRAMD2B, DAB2IP, MIR202, RUNX1, FBXL13, DLK1, SNF8, CEP162, CNKSR3, LRRC32, PPFIA3, SAMD4A, SNORA79, DSC1, LOX, DLC1, CORO2B, ARRDC4, NTSR2, PLSCR5, MYT1L, ERC1, H1-10, CD55,
TRHR, PDCL3, MSTO2P, PBX4, CLU, INHBC, TG, WWC2, RFFL, PITPNM2, IFNAR2, FAM86C1P, MIR133A2, SP7, PKIG, SCN10A, KCNA2, FAF1, OR2T8, ITGB2, TULP2, PDIA4, KIF3B, PCSK6, TSEN54,
FAM41C, NCLN, PLXNA2, KLF13, SIRAL2, PIP5K1B, RNASE4, TXNDC2, TRIP12, DUSP3, P2RY2, PLXNB2, LMX1A, HTT, AK2, KRT2, FANK1, ETFDH, PSMG1, MUC2, ACSL1, RTN1, ADGRE1, MAP3K5, KCNJ1,
CPXM1, SEC61A1, ZNF236, C2CD2, CRISP2, POTEA, CCRL2, RANBP10, CTSB, PRAG1, JUNB, PIP5K1C, CHST6, OPRD1, NBPF1, SLC17A9, C2CD2L, RBMS1, DLD, GNB1L, CKS2, POLR3B, GRWD1, CNRIP1, AGTRAP,
CITED2, STAT3, CTSC, OPA1, AK3, SGMS1, POMC, TMEM35A, PHF21A, CRISPLD2, TTTY18, SKIC8, GGA3, RGPD3, ARMC8, MORN1, BMF, NDST3, HNF4A, BRWD3, CTNND2, SIGLEC8, PEX5, FIGNL2, NME8,
RNF170, HADHA, OR51B4, TIAM1, DNAJB6, AKAP4, PGAP2, HPGD, DHRS3, PTMA, RIPOR3, INCENP, MIR590, SEC14L1, IFT172, CA4, GALC, LUZP1, ABTB2, DNAH1, MLH3, MYO18A, MIR103A2, LRTM1, NBEAP1,
DAB1, KIF9, MAML3, JARID2, ATP1B1, LAT2, ADORA2B, ITPR1, KLHL3, SCOC, PHYH, ZMYND8, IPCEF1, MCU, PHB1, EMG1, POLL, ILKAP, OAZ2, USP15, PRKACG, LYST, UNC80, RAD50, LPIN1,
ADGRE3, MSX1, ZC3H12C, SVEP1, LIPT1, BRD3, KCTD20, TRIP13, AKAP5, FAM111A, PMS2P11, RASSF6, ANKRD11, TRIM63, ODF1, ZFP36L2, TOP1MT, DCTD, ALOX12, TNFAIP8, WASF3, H1-4, ELP2, CHID1, DHRS9,
GNPDA2, EXOC2, YIF1A, DLL4, PRMT3, MYEOV, TRIOBP, DPH5, ARHGAP42, ABL2, MYH9, PTP4A2, COL4A2, PARVB, FRMD4A, ASAP1, THADA, CD200R1L, GTF2IRD2B, MINK1, RNF222, CERS6, PPP3CA, SCARNA1, SLC2A9,
HCFC2, TRERF1, TPCN1, PPFIA2, RALGPS1, ADIPOQ, ABCB11, TMED10, DOCK7, XKR5, KAT6A, ZNRF1, SLC9A5, TXNDC5, GDF3, FUT8, KDELR2, SCRT2, ZNF438, BTRC, SNORD93, MYO1D, EXOSC1, PILRB, UBAC2,
UCA1, UBAC1, MB, KCNK16, IER5, RHOF, TENM4, FAIM2, IFITM3, TIAM2, ZNF608, CCDC180, FAM149A, LIPC, RPL35, MIR187, WNT3, LBP, GALK2, RABGAP1L, NT5C3A, COBL, CCN4, SESN3, CFDP1,
H1-3, SLIT3, LZTFL1, ODAD4, EWSR1, TGFBR2, GDF15, TMEM151A, LYN, ACVR1, SNUPN, VPS53, SHC3, TLE6, LCOR, SMTN, GMPPA, LTBP1, CTNS, TOMM40, CAMK1D, EEIG1, LRP4, COQ7, PLCE1,
TCEAL9, MRPS23, PTHLH, GALNT7, MOB2, SEMA6A, TMEM101, DPP6, KCNQ5, SLC38A2, AHI1, RBM15B, LEO1, CTCF, RASD2, EYS, SRSF3, TRIM62, SMARCC1, NDEL1, PARL, PLCL2, RPTOR, LAMC3, PRDM8,
GHR, RHBDL3, IQGAP2, APOBEC1, CCND1, NALCN, RSPH1, GLB1, RAP1GAP2, SNRNP70, NCK1, THEM4, TBX1, INPP4B, PECAM1, SCARB1, FCHSD2, RBM27, TVP23C, CAPN14, NOTCH1, MED13, ERCC1, MAD2L1BP, CXCL8,
HSD17B12, HPCAL1, UNC5B, KLHL32, ATP2A3, EVI5, GOLGA7B, EMCN, ASTN2, VBP1, H4C5, VSX1, CRADD, NONO, SPATS2, SLC19A1, ITGB5, IGSF3, VWCE, CAPZA2, FOXO1, INSIG1, SFRP5, PRKRIP1, SLC2A6,
SMOX, SDR9C7, PIGR, OR2AT4, TUBB1, GHSR, C1D, FHIP1A, SAMSN1, LATS1, MEX3B, VSTM1, IL18R1, RYR2, FOXL1, SLC35E1, MUL1, HOXB1, HBE1, ATR, ACTN1, KLHL18, SH3GL1, PDE10A, ZMAT4,
MRPS24, RAI1, CMTM5, IRAK2, PPP1R9B, PRTG, HNRNPL, ADAT1, LRRC27, DRC7, ASPH, PTGDR, PYGL, PRTFDC1, FDXR, SLC25A37, CTNND1, RPS15, CLCN5, ZNF542P, CMIP, RTN4R, GNA15, MYORG, DNAJC27,
SCUBE1, NUP153, SORBS1, EIF5, RCBTB2, PLCB3, TFDP2, HPD, ARHGEF12, MIR548C, HHEX, CCND3, ST3GAL1, LITAF, CD5, SDC3, SIRPB2, MEIS1, WIPF3, MEF2D, ZBTB7B, PCDH1, SLFN14, FIBCD1, TMEM54,
PRPF18, HERPUD2, TMEM255A, TUBAL3, GRAP2, DACH1, ZNF784, ADD1, EGR3, BEND7, TSPY4, ZNF433, ZNF616, GALNTL6, AP1M1, MRPS17, GATC, OR51B5, GYS2, OSBPL8, CDCA4, IGF2R, NCF4, GATA2, SH2B3,
PLEK, MLLT3, MYO18B, MIR135A1, CCDC91, NEK6, TRAPPC9, MRPS28, ACRBP, RBBP5, OR1J1, HAUS6, TNIP1, C5AR2, SEC14L2, STK24, MGAT5B, SNORD22, MFF, NUDT4, NUDT21, EGFL7, FAM110A, ZNF446, PARP11,
ITPRID2, SETD7, COX7C, CPN2, FRS3, PDIK1L, LINC00092, DLGAP1, KAZN, SDHAF3, FSTL4, PIWIL3, FBXO25, GRHPR, ACTB, TMEM40, IRAG1, TMEM130, ZNF143, CRIP1, TRMT10C, DEPDC1B, NFKBIZ, SDHAP1, PER3,
CDKAL1, LACTB, ZNF652, KMT2A, OBSCN, GCHFR, SPEN, AFF1, RGS22, AKR1E2, ERAP2, AK1, CHD4, LPP, FHIT, MUC20, SH3GL3, ANKRD55, ZFPM2, ICAM5, SBK2, TBC1D13, HYDIN, PRIMA1, ADGRB1,
ABL1, RBM39, TSC22D1, PAM, HLTF, MED29, SERHL, FBH1, PSMD9, PRKAR1B, TBC1D22B, CDH4, KEL, PPP2R2A, FAM20B, CIBAR1P2, DEFB136, ELOVL5, ABHD6, MGLL, MIER3, HYCC1, VPS18, PTAFR, BIRC6,
LPA, RASA3, NOS1AP, DNAJC5B, NEU2, ABCC1, XPO7, CUX1, UCN3, PTPRN2, NCOR2, CELF2, NENF, SKA1, SPINK4, SREBF2, CCNG1, CCR1, DNAH17, SLC25A38, CHM, TJP2, NHSL3, RSPO4, BEX3,
DAGLB, CLDN10, HMGB1P1, PNMT, TTLL11, NTM, CDYL, ASXL2, USP18, C5, STRN, STON2, SLC7A6, FER1L6, TLCD3B, CASQ1, LDHB, ZNF79, BSG, MIR145, DMAC2, ARL8B, ZC3H14, ASS1, KBTBD6,
SOCS1, IFRD1, ABHD3, COL12A1, SSBP2, LNX2, LIMD2, PTCRA, TSPYL4, MATCAP1, SIRPD, TNPO2, HSPG2, NFAM1, CCDC9, PPP1R3B, DENND3, ADAM11, NBAS, ALLC, GRIK1, SENP7, CLEC17A, WBP4, COL22A1,
DEFB1, ASIC4, KSR1, MTAP, ELF1, CIITA, TP53I11, CCDC33, SH2D4B, CRLS1, FRAT1, CDK6, PLCG2, SMG6, RAB36, JAG2, RAMP1, RPAP1, GAL, F2RL1, MYH15, ADGRG7, DAD1, NEUROD1, SARAF,
SLC25A32, ZBTB16, CDK17, IL1R1, DCAF1, DNMT3A, TP53INP2, MTMR3, RHBDD1, PDGFRL, PCDH9, LCA5, GATM, IRF2BP2, DOK3, MAPK6, NEMP2, USP17L9P, MSTO1, FAM187B, VPS25, JPH3, WDR25, SFI1, BAALC,
ANXA6, HSD17B14, PLEKHF2, SOS1, ADRA2A, GATA1, KCNQ2, ADAMTS14, ELOC, LOXHD1, PAIP2B, PCNT, GUCY2EP, SAXO6, CLASP1, TCF4, PJA2, SERPINB1, HERC1, MSI2, KCNK3, NFE2, SYT6, SNORA7B, SORD,
GFI1B, NICN1, MTHFD1L, SLC7A1, CHST12, LRP1, WDR20, PPP2R3A, ZSCAN31, SUMO1P1, AQP1, PHLPP1, CDK5RAP2, ZNF445, DCAF13, STAT6, PIK3C2B, SYPL1, RASAL2, ZBTB48, ZDHHC7, ZEB2, PDE1C, OR6N2, ANKRD17,
ANO6, MAP3K3, HBB, TIPE1, GALNT2, SEC22C, AGTR1, CR1, GBP6, UST, CSGALNACT1, CD163L1, NRROS, EFCAB5, DNER, CFLAR, HIC1, CUL4A, TRIM13, FXN, SNORD7, RBMS3, PWWP2B, EIF4EBP1, DTL,
GGT3P, AKT1S1, FER, STAU2, CLDN7, SRRM4, PDXDC1, MRPS31, ACTN4, CEP295, SYTL2, B4GALNT4, C2CD4B, MAN2A2, ETV6, KIF3C, IHO1, KBTBD3, ASRGL1, CDHR3, SV2C, PODNL1, ILF3, RECK, SIGLEC15,
ZNF107, ETS1, DUSP19, BAD, LPAR5, ERG, MARF1, SOX13, NME7, MIR609, HTRA3, GABRR2, SLC40A1, GPR132, CBX4, CCDC12, MIR144, HDAC8, ZFAND6, FLOT2, KLHDC1, SLC35A4, AZIN2, C2CD4A, TAF1,
HDAC11, TAFA3, TPK1, TRMT2B, UBE2J1, LNPEP, RAB11A, C9, ANK1, CANT1, OBI1, STIM1, MYB, MRTFA, SFXN1, INPP5A, CSMD3, WDR7, GDPD1, SNX4, C5AR1, FCN3, CENPP, IL21, ZFPM1,
NOC4L, CPOX, CHST11, XIAP, ZBTB7A, CDK12, EPC1, TMX4, AFTPH, SLC12A7, DAG1, ILDR2, SPIN1, PPP2R5C, STIM2, SNAR-E, TNK2, ANXA2P3, ALDOA, ALAS1, SLC11A1, ZNF469, SLC9C2, ACADM, RAPGEF4,
H2AC6, RBM38, FMOD, CDC16, ZFAT, ZNF253, RIC1, FZD8, ACVR1B, DNAAF10, TRAF4, KAT2B, HSPA12A, NEU3, PLCB2, MIAT, PPOX, CDH23, STAT5A, ADCY2, VAV2, PTPRD, BAK1, SYN3, SF3A2,
MNDA, RPRD1A, SLC24A1, TLNRD1, MCPH1, SNX8, ITPKB, FLI1, AGO2, NCOA7, DEDD2, TPM1, MACROD1, CTSZ, NTN1, CD14, CARMIL1, ABLIM1, RUVBL1, NDST1, SLC9A9, SC5D, RAB3D, CYP4F2, ATF1,
WBP2, NUDT9P1, BANF2, PABPC1, MACROH2A1, GP1BB, SNX10, POLR2G, NAB1, SPTLC2, SRRM1, GNG12, XKR6, IL6R, PRKAG2, BCOR, PANK2, HK2, KLF1, H2BC26, PRDM7, S1PR4, ZNF175, ITPK1, PLAGL1,
DRAM1, BCR, KLF2, YEATS2, GATB, ACKR2, RUNDC3A, NMT2, SLC2A1, KNDC1, CD58, FXYD5, PARD3B, NPEPL1, RNF121, MIR760, BCYRN1, PRDM4, SNX33, GOLGA8CP, ANGPT4, PARD6B, TRIM47, QTMAN, FAM234A,
CDKL4, TAB1, TCEA3, ARRB1, DMXL1, AKAP10, GSAP, VCPIP1, ERN1, FOXF1, DPF3, PITPNC1, TXN2, BIN1, WDR37, GNB5, METTL15, ANO10, ITGA8, SPATA3, UBE2G1, CCR8, GABRG1, RGS3, POU2F2,
CSMD1, RAB30, BOLA3, SLC30A7, BRPF3, CDH19, PPM1L, PRAM1, FYB1, NSMCE2, TEX2, AOX2P, FAM53A, GADL1, HEMK1, SLCO4C1, ZNF846, FOSB

Experiment (factor, PMID, method, cell type, species): GATA1 21571218 CHIPSEQ MEGAKARYOCYTES HUMAN
